# estradiol

Organism: Homo sapiens
Source: DrugCentral

Targets (15):
- AOX1 (aldehyde oxidase 1): pIC50 6.538; enzyme
- AR (androgen receptor): pIC50 7.72; nuclear hormone receptor
- CYP1B1 (cytochrome P450 family 1 subfamily B member 1): pKi 5.72; enzyme
- ESR1 (estrogen receptor 1): agonist; mechanism of action; pEC50 10.3; nuclear hormone receptor
- ESR2 (estrogen receptor 2): pEC50 9.7; nuclear hormone receptor
- ESRRA (estrogen related receptor alpha): pIC50 8.44; nuclear hormone receptor
- ESRRB (estrogen related receptor beta): pIC50 8.49; nuclear hormone receptor
- GPER1 (G protein-coupled estrogen receptor 1): pEC50 9.52; gpcr
- KCNMA1 (potassium calcium-activated channel subfamily M alpha 1): activator; pEC50 5.6; ion channel
- NR3C1 (nuclear receptor subfamily 3 group C member 1): pKi 4.725; nuclear hormone receptor
- SERPINA6 (serpin family A member 6): pKi 5; secreted
- SHBG (sex hormone binding globulin): pKd 8.83; secreted
- SLC6A3 (solute carrier family 6 member 3): pKi 4.926; transporter
- SLC6A4 (solute carrier family 6 member 4): pKi 5.243; transporter
- STS (steroid sulfatase): pIC50 4.08; enzyme
